Arthropathy
Homo sapiens, Enrichr library Jensen DISEASES

Set type: genes associated with a disease
Resource: http://diseases.jensenlab.org/

Genes (33):
ACAN ACP1 ALPL ATAT1 B2M BCKDHA CCN6 CD4 CD40LG CD79A COL2A1 COMP CRP F8 F9 HFE HGD IL1B IL1RN IL6 MMP3 MRAP NLRP3 NOTCH1 PHB2
PRG4 SLCO2A1 SMUG1 TNF TNFRSF10A TNFRSF1B TNFSF11 TRAPPC2B
